# abnormal axon fasciculation

Organism: Mus musculus (genes given as human orthologs)
Source: Harmonizome dataset MPO Gene-Phenotype Associations
Set type: phenotype
Association: gene-phenotype associations from phenotyping studies of knockout mice
Measurement: association by various assays depending on phenotype

anomaly in the process by which axons form into nerve fiber bundles (Mammalian Phenotype Ontology, MP_0009450)

Genes (15):
DSCAM, ADGRG6, SOX10, SEMA3F, NR2E1, HSPA5, CNTN1, CNR1, ERBB3, NTRK2, SEMA3A, FBXO45, MEGF8, CRPPA, CRTAC1

Link: http://www.informatics.jax.org/searches/Phat.cgi?id=MP:0009450
